Relations of Homo sapiens TMTC3 in curated interaction databases, through Pathway Commons

TMTC3 interacts with AKAP1 (BioGRID) [PMID 34079125]; ANKRD12 (IntAct/BioGRID) [PMID 30021884]; B3GNT2 (BioGRID) [PMID 26186194]; CALR3 (BioGRID) [PMID 31056421, 34079125]; CALU (BioGRID) [PMID 34079125]; CANX (BioGRID) [PMID 35271311]; CCDC47 (BioGRID) [PMID 35271311]; CDH5 (IntAct/BioGRID) [PMID 28514442, 33961781]; CEACAM8 (BioGRID) [PMID 33961781]; CFC1 (BioGRID) [PMID 33961781]; CHRNA4 (BioGRID) [PMID 33961781]; CHRNB2 (BioGRID) [PMID 33961781]; CHRNB4 (BioGRID) [PMID 33961781]; CHRND (IntAct/BioGRID) [PMID 28514442, 33961781]; COTL1 (BioGRID) [PMID 26344197]; CRELD1 (BioGRID) [PMID 33961781]; CTSS (BioGRID) [PMID 34709727]; DAB1 (IntAct/BioGRID) [PMID 25416956]; DEFA5 (IntAct/BioGRID) [PMID 28514442, 33961781]; DNAJB1 (BioGRID) [PMID 35271311]; DNAJB11 (BioGRID) [PMID 33957083]; DNAJC10 (BioGRID) [PMID 33957083]; DNAJC3 (BioGRID) [PMID 33957083]; DNAJC30 (BioGRID) [PMID 33957083]; DNASE2B (BioGRID) [PMID 26186194].
TMTC3 interacts with EMC1 (BioGRID) [PMID 27342126]; ENPP6 (BioGRID) [PMID 26186194]; FBXO2 (BioGRID) [PMID 33961781]; FBXO6 (BioGRID) [PMID 32409323]; GABRE (BioGRID) [PMID 26186194]; GGH (BioGRID) [PMID 33961781]; H4C1 (BioGRID) [PMID 30804502]; H4C11 (BioGRID) [PMID 30804502]; H4C12 (BioGRID) [PMID 30804502]; H4C13 (BioGRID) [PMID 30804502]; H4C14 (BioGRID) [PMID 30804502]; H4C15 (BioGRID) [PMID 30804502]; H4C16 (BioGRID) [PMID 30804502]; H4C2 (BioGRID) [PMID 30804502]; H4C3 (BioGRID) [PMID 30804502]; H4C4 (BioGRID) [PMID 30804502]; H4C5 (BioGRID) [PMID 30804502]; H4C6 (BioGRID) [PMID 30804502]; H4C8 (BioGRID) [PMID 30804502]; H4C9 (BioGRID) [PMID 30804502]; HSCB (IntAct/BioGRID) [PMID 28380382]; HSPA5 (BioGRID) [PMID 33957083]; HTR3A (IntAct/BioGRID) [PMID 28514442, 33961781]; HTR3C (IntAct/BioGRID) [PMID 26186194, 28514442, 33961781]; KIR2DS3 (BioGRID) [PMID 33961781].
TMTC3 interacts with KLRC4 (BioGRID) [PMID 33961781]; LAMB3 (IntAct/BioGRID) [PMID 26496610]; LAMC3 (BioGRID) [PMID 33961781]; LMBR1L (BioGRID) [PMID 31073040]; LMNA (BioGRID) [PMID 32344865]; LRRC31 (BioGRID) [PMID 33005030]; LRRC59 (BioGRID) [PMID 34079125]; LYZL2 (IntAct/BioGRID) [PMID 28514442, 33961781]; MTMR7 (BioGRID) [PMID 28675297]; NCEH1 (IntAct/BioGRID) [PMID 28514442, 33961781]; NOP56 (BioGRID) [PMID 34079125]; NR3C1 (BioGRID) [PMID 31182584]; NRG1 (BioGRID) [PMID 26186194]; PCDHB1 (BioGRID) [PMID 33961781]; PCDHB7 (BioGRID) [PMID 33961781]; PDIA4 (BioGRID) [PMID 34079125]; PLD3 (BioGRID) [PMID 35007762]; PLD4 (BioGRID) [PMID 35007762]; PLEKHA4 (BioGRID) [PMID 31091453]; PRKAG1 (BioGRID) [PMID 31900314]; PRKN (BioGRID) [PMID 35509820]; PSCA (BioGRID) [PMID 33961781]; PTPRO (BioGRID) [PMID 28675297]; PXMP2 (BioGRID) [PMID 34079125]; RAC1 (BioGRID) [PMID 31871319].
TMTC3 interacts with RHOA (BioGRID) [PMID 31871319]; RHOB (BioGRID) [PMID 31871319]; RHOD (BioGRID) [PMID 31871319]; RHOF (BioGRID) [PMID 31871319]; RHOJ (BioGRID) [PMID 31871319]; RND2 (BioGRID) [PMID 31871319]; RNF4 (BioGRID) [PMID 29180619]; SCN3B (IntAct/BioGRID) [PMID 28514442, 33961781]; SDF2L1 (BioGRID) [PMID 33961781]; SEC61B (BioGRID) [PMID 34079125]; SMARCB1 (IntAct) [PMID 30108113]; SPRTN (BioGRID) [PMID 33567341]; SYNE3 (BioGRID) [PMID 34079125]; SYNE4 (BioGRID) [PMID 26186194]; TCTN1 (IntAct/BioGRID) [PMID 26638075]; TCTN3 (IntAct/BioGRID) [PMID 26638075]; TGOLN2 (BioGRID) [PMID 35696571]; TMEM106B (BioGRID) [PMID 33545068]; TP53 (BioGRID) [PMID 32807901]; TRHDE (IntAct/BioGRID) [PMID 28514442]; TRIM25 (BioGRID) [PMID 29117863]; TRIM67 (BioGRID) [PMID 36215168]; TTYH1 (BioGRID) [PMID 33961781]; VAPA (BioGRID) [PMID 34079125]; VIRMA (BioGRID) [PMID 29507755].
TMTC3 interacts with ZACN (IntAct/BioGRID) [PMID 26186194, 28514442, 33961781]; ZRANB1 (BioGRID) [PMID 35944360].